GAD Gene-Disease Associations
Organism: Homo sapiens
Source: Harmonizome
Gene-disease associations curated from genetic association studies

## diabetes, type 2; mody
disease cluster belonging to disease group metabolic (Genetic Association Database)
Genes: HNF1A

## malaria, cerebral; malaria, falciparum; parasitemia
disease cluster belonging to disease group infection (Genetic Association Database)
Genes: NOS2

## fetal diseases; hypoxia-ischemia, brain; infant, newborn, diseases
disease cluster belonging to disease group unknown (Genetic Association Database)
Genes: APOE

## body mass; cholesterol; cholesterol, hdl; lipoprotein, ldl; triglycerides
disease cluster belonging to disease group metabolic (Genetic Association Database)
Genes: ABCA1

## lamellar ichthyosis
OMIM mapping confirmed by DO. [SN]. (Human Disease Ontology, DOID_1699)
Genes: TGM1

## diarrhea; lymphoma, large b-cell, diffuse
disease cluster belonging to disease group unknown (Genetic Association Database)
Genes: ABCG2

## coronary artery luminal dimensions
disease cluster belonging to disease group cardiovascular (Genetic Association Database)
Genes: MMP12, MMP7

## complete hearing loss; deafness; hearing loss, bilateral; hearing loss, sensorineural; sensorineural hearing loss
disease cluster belonging to disease group unknown (Genetic Association Database)
Genes: GJB2

## uterine prolapse
The presence of prolapse of the uterus. (Human Phenotype Ontology, HP_0000139)
Genes: COL1A1, COL3A1, ESR1, ESR2, LAMC1, PGR

## asthma, exercise-induced
Genes: IL13

## adenocarcinoma; carcinoma, squamous cell; esophageal neoplasms; oesophageal neoplasm; squamous cell carcinoma
disease cluster belonging to disease group cancer (Genetic Association Database)
Genes: CYP1A1, GSTM1, GSTP1, GSTT1, SPINK7, TP53

## aggressive periodontitis; dental plaque; periodontal attachment loss; periodontal diseases; periodontal pocket
disease cluster belonging to disease group immune (Genetic Association Database)
Genes: FCGR2A, HLA-DQB1

## chronic renal failure; kidney failure, chronic; venous thrombosis
disease cluster belonging to disease group renal (Genetic Association Database)
Genes: ACE, F2, F5

## primary myelofibrosis; thrombocythemia, essential
disease cluster belonging to disease group unknown (Genetic Association Database)
Genes: JAK2, MPL

## purpura, idiopathic thrombocytopenic
disease cluster belonging to disease group unknown (Genetic Association Database)
Genes: FCGR3A

## fractures, bone; lactose intolerance; osteoporosis; osteoporosis, postmenopausal; spinal fractures
disease cluster belonging to disease group metabolic (Genetic Association Database)
Genes: LCT, LRP6, MTHFR

## macular degeneration; peripheral vascular diseases
disease cluster belonging to disease group vision (Genetic Association Database)
Genes: ARMS2

## hearing loss, nonsyndromic sensorineural
disease cluster belonging to disease group other (Genetic Association Database)
Genes: GJB2

## vulvar cancer
disease cluster belonging to disease group cancer (Genetic Association Database)
Genes: IL1A, IL1B, IL1RN, IL6, NOS3

## metabolic rate; respiratory quotient
disease cluster belonging to disease group metabolic (Genetic Association Database)
Genes: LEP, LEPR

## body weight; familial mediterranean fever; recurrence
disease cluster belonging to disease group metabolic (Genetic Association Database)
Genes: MEFV

## asthma; eczema; food hypersensitivity
disease cluster belonging to disease group immune (Genetic Association Database)
Genes: FLG

## hypercapnic respiratory failure; hypoventilation; sleep apnea, central
disease cluster belonging to disease group unknown (Genetic Association Database)
Genes: PHOX2B

## death, sudden, cardiac; heart diseases; sudden cardiac death
disease cluster belonging to disease group cardiovascular (Genetic Association Database)
Genes: B4GALNT3, CSMD2, GPC5, GPR37L1, LIN9, ZNF592

## muscular atrophy; pulmonary disease, chronic obstructive
disease cluster belonging to disease group unknown (Genetic Association Database)
Genes: TNF

## coronary artery disease; diabetes mellitus, insulin-dependent; diabetes mellitus, type 1; diabetic angiopathies; disease progression
disease cluster belonging to disease group cardiovascular (Genetic Association Database)
Genes: APOA4

## colorectal adenoma
Genes: MTR

## henoch-schoenlein purpura; purpura, schoenlein-henoch
disease cluster belonging to disease group unknown (Genetic Association Database)
Genes: IL18, MEFV, TGFB1, TNF

## diabetes mellitus, type 2; diabetic angiopathies; diabetic nephropathies; myocardial infarction
disease cluster belonging to disease group metabolic (Genetic Association Database)
Genes: ACE

## erythema; rare diseases; skin diseases
disease cluster belonging to disease group unknown (Genetic Association Database)
Genes: HLA-DRB1

